Organism: Homo sapiens
Source: GTRD 20.06 (part 6 of 6)
Method: at least one ChIP-seq meta-cluster of the factor in the promoter, -1000 to +100 bp from the transcription start site

Bound genes, continued:
SMCHD1, SMCO2, SMCO4, SMCR8, SMDT1, SMG1, SMG1P1, SMG1P3, SMG1P5, SMG5, SMG6, SMG7, SMG7-AS1, SMG8, SMG9, SMIM1, SMIM10, SMIM10L1, SMIM10L2A, SMIM10L2B, SMIM12, SMIM13, SMIM14, SMIM14-DT, SMIM15,
SMIM19, SMIM2-AS1, SMIM20, SMIM24, SMIM26, SMIM29, SMIM29-AS1, SMIM30, SMIM43, SMIM7, SMKR1, SMN2, SMNDC1, SMO, SMOC1, SMOX, SMPD1, SMPD2, SMPD3, SMPD4, SMPD4BP, SMPD4P1, SMPDL3A, SMPDL3B, SMS,
SMTN, SMTNL2, SMU1, SMUG1, SMURF1, SMURF2, SMYD2, SMYD3, SMYD4, SMYD5, SNAI1, SNAI2, SNAI3, SNAI3-AS1, SNAP23, SNAP25, SNAP25-AS1, SNAP29, SNAP47, SNAP91, SNAPC1, SNAPC2, SNAPC3, SNAPC4, SNAPC5,
SNAPIN, SNCA, SNCG, SND1, SNED1, SNF8, SNHG1, SNHG10, SNHG11, SNHG12, SNHG15, SNHG16, SNHG17, SNHG18, SNHG19, SNHG20, SNHG21, SNHG25, SNHG28, SNHG29, SNHG3, SNHG31, SNHG32, SNHG33, SNHG4,
SNHG5, SNHG7, SNHG8, SNIP1, SNN, SNORA13, SNORA14B, SNORA16A, SNORA17A, SNORA21, SNORA24, SNORA24B, SNORA26, SNORA44, SNORA50C, SNORA57, SNORA73A, SNORA78, SNORA7A, SNORA80B, SNORA84, SNORA9, SNORC, SNORD101, SNORD104,
SNORD105, SNORD110, SNORD118, SNORD12, SNORD12B, SNORD12C, SNORD13, SNORD13P3, SNORD15A, SNORD1C, SNORD2, SNORD24, SNORD25, SNORD26, SNORD27, SNORD35B, SNORD42B, SNORD43, SNORD45C, SNORD46, SNORD48, SNORD49A, SNORD50B, SNORD54, SNORD55,
SNORD58A, SNORD58B, SNORD59A, SNORD60, SNORD84, SNORD95, SNPH, SNRK, SNRNP200, SNRNP25, SNRNP27, SNRNP35, SNRNP40, SNRNP48, SNRNP70, SNRPA, SNRPA1, SNRPA1-DT, SNRPB, SNRPB2, SNRPC, SNRPD1, SNRPD2, SNRPD3, SNRPE,
SNRPF, SNRPF-DT, SNRPG, SNRPN, SNTA1, SNTB1, SNTB2, SNTG1, SNTG2, SNTG2-AS1, SNU13, SNUPN, SNURF, SNW1, SNX1, SNX10, SNX10-AS1, SNX11, SNX12, SNX13, SNX14, SNX15, SNX16, SNX17, SNX18,
SNX19, SNX2, SNX21, SNX22, SNX24, SNX25, SNX25P1, SNX27, SNX29, SNX3, SNX30, SNX30-DT, SNX32, SNX33, SNX4, SNX5, SNX6, SNX7, SNX8, SNX9, SOAT1, SOBP, SOCS1, SOCS2, SOCS2-AS1,
SOCS3, SOCS3-DT, SOCS4, SOCS5, SOCS5P5, SOCS6, SOCS7, SOD1, SOD2, SOHLH2, SON, SORBS1, SORBS2-AS1, SORBS3, SORCS1, SORD, SORL1, SORT1, SOS1, SOS2, SOSTDC1, SOWAHB, SOWAHC, SOWAHD, SOX11,
SOX12, SOX13, SOX18, SOX2, SOX2-OT, SOX21, SOX30, SOX6, SOX7, SOX8, SOX9-AS1, SP1, SP100, SP110, SP140L, SP2, SP3, SP4, SP5, SP6, SP7, SP8, SP9, SPA17, SPACA5,
SPACA6, SPACA9, SPAG1, SPAG16, SPAG17, SPAG4, SPAG5, SPAG7, SPAG9, SPART, SPART-AS1, SPAST, SPATA1, SPATA13, SPATA17, SPATA18, SPATA2, SPATA20, SPATA24, SPATA2L, SPATA33, SPATA4, SPATA41, SPATA6, SPATA6L,
SPATA7, SPATC1L, SPATS2, SPATS2L, SPC24, SPC25, SPCS1, SPCS2, SPCS3, SPCS3-AS1, SPDL1, SPDYA, SPDYC, SPECC1, SPECC1-DT, SPECC1L, SPECC1L-ADORA2A, SPEF2, SPEG, SPEN, SPEN-AS1, SPESP1, SPG11, SPG21, SPHK1,
SPHK2, SPI1, SPICE1, SPIDR, SPIN1, SPIN2A, SPIN2B, SPIN3, SPIN4, SPINDOC, SPINK4, SPINK9, SPINT1, SPINT1-AS1, SPINT2, SPIRE1, SPIRE2, SPMAP2L, SPMIP4, SPMIP5, SPMIP6, SPMIP8, SPN, SPNS1, SPNS2,
SPO11, SPOCD1, SPOCK1, SPOCK3, SPON2, SPOP, SPOPL, SPOUT1, SPPL2A, SPPL2B, SPPL3, SPR, SPRED1, SPRED2, SPRED3, SPRING1, SPRTN, SPRY1, SPRY2, SPRY3, SPRY4, SPRYD3, SPRYD4, SPRYD7, SPSB1,
SPSB3, SPSB4, SPTA1, SPTAN1, SPTB, SPTBN1, SPTBN4, SPTLC1, SPTLC2, SPTSSA, SPTSSB, SPTY2D1, SPX, SQLE, SQLE-DT, SQOR, SQSTM1, SRA1, SRBD1, SRC, SRCAP, SRCAP-AS1, SRCIN1, SRD5A1, SRD5A3,
SRD5A3-AS1, SREBF1, SREBF2, SREK1, SREK1IP1, SRF, SRFBP1, SRGAP1, SRGAP2, SRGAP2C, SRGAP3, SRGN, SRI, SRM, SRP14, SRP14-DT, SRP19, SRP54, SRP68, SRP72, SRP9, SRPK1, SRPK2, SRPRA, SRPRB,
SRR, SRRD, SRRM1, SRRM2, SRRM2-AS1, SRRM3, SRRM4, SRRM5, SRRT, SRSF1, SRSF10, SRSF11, SRSF2, SRSF3, SRSF4, SRSF5, SRSF6, SRSF7, SRSF8, SRSF9, SRXN1, SS18, SS18L1, SS18L2, SSB,
SSBP1, SSBP2, SSBP3, SSBP4, SSC4D, SSH1, SSH2, SSH3, SSNA1, SSPN, SSR1, SSR2, SSR3, SSR4, SSR4P1, SSRP1, SSTR2, SSU72, SSU72-AS1, SSU72P1, SSX2IP, ST13, ST20, ST20-MTHFS, ST3GAL1,
ST3GAL2, ST3GAL3, ST3GAL4, ST3GAL5, ST3GAL6, ST6GAL1, ST6GAL2, ST6GALNAC1, ST6GALNAC3, ST6GALNAC4, ST6GALNAC6, ST7-OT4, ST7L, ST8SIA1, ST8SIA2, ST8SIA4, ST8SIA5, ST8SIA5-DT, ST8SIA6, ST8SIA6-AS1, STAB1, STAC, STAC3, STAG1, STAG1-DT,
STAG2, STAG3, STAG3L3, STAG3L4, STAG3L5P, STAM, STAM-DT, STAM2, STAMBP, STAP2, STAR, STARD10, STARD3, STARD3NL, STARD4, STARD4-AS1, STARD5, STARD6, STARD7, STARD8, STARD9, STAT1, STAT2, STAT3, STAT4,
STAT4-AS1, STAT5A, STAT5B, STAT6, STAU1, STAU2, STBD1, STC1, STC2, STEAP1, STEAP2, STEAP2-AS1, STEAP3, STEEP1, STIL, STIM1, STIM1-AS1, STIM2, STIM2-AS1, STIMATE, STIMATE-MUSTN1, STING1, STIP1, STK10, STK11,
STK11IP, STK16, STK17B, STK24, STK25, STK26, STK3, STK31, STK32A, STK32C, STK33, STK35, STK36, STK38, STK38L, STK4, STK4-DT, STK40, STKLD1, STMN1, STMN3, STMND1, STMP1, STN1, STOM,
STOML1, STOML2, STON1, STON2, STOX1, STOX2, STPG1, STPG2, STRA6, STRADA, STRADB, STRAP, STRBP, STRIP1, STRIP2, STRN, STRN3, STRN4, STT3A, STT3A-AS1, STT3B, STUB1, STUB1-DT, STX10, STX11,
STX12, STX16, STX16-NPEPL1, STX17, STX18, STX18-AS1, STX1A, STX1B, STX2, STX3, STX4, STX5, STX5-DT, STX6, STX7, STX8, STXBP1, STXBP2, STXBP3, STXBP4, STXBP5, STXBP5-AS1, STXBP5L, STXBP6, STYX,
STYXL1, SUB1, SUCLA2, SUCLA2-AS1, SUCLG1, SUCLG2, SUCLG2-DT, SUCO, SUFU, SUGCT, SUGP1, SUGP2, SUGT1, SUGT1-DT, SUGT1P1, SUGT1P3, SUGT1P4-STRA6LP, SUGT1P4-STRA6LP-CCDC180, SULF2, SULT1A1, SULT1A2, SULT1C2, SULT1C4, SULT2B1, SULT4A1,
SULT6B1, SUMF2, SUMO1, SUMO2, SUMO3, SUN1, SUN2, SUOX, SUPT16H, SUPT20H, SUPT3H, SUPT4H1, SUPT5H, SUPT6H, SUPT7L, SUPV3L1, SURF1, SURF2, SURF4, SURF6, SUSD1, SUSD2, SUSD3, SUSD5, SUSD6,
SUV39H1, SUV39H2, SUZ12, SV2A, SVBP, SVIL, SVIL-AS1, SVIP, SWAP70, SWI5, SWT1, SYAP1, SYBU, SYCE1L, SYCE2, SYCE3, SYCN, SYCP2, SYCP2L, SYDE1, SYDE2, SYF2, SYK, SYMPK, SYN1,
SYN2, SYN3, SYNC, SYNCRIP, SYNCRIPP1, SYNDIG1, SYNE1, SYNE2, SYNE3-AS1, SYNE4, SYNGAP1, SYNGR1, SYNGR2, SYNGR3, SYNGR4, SYNJ1, SYNJ2, SYNJ2BP, SYNJ2BP-COX16, SYNM, SYNPR, SYNRG, SYP, SYPL1, SYPL2,
SYS1, SYS1-DBNDD2, SYT1, SYT10, SYT11, SYT12, SYT13, SYT14, SYT16, SYT17, SYT2, SYT3, SYT4, SYT5, SYT6, SYT7, SYT9, SYT9-AS1, SYTL1, SYTL2, SYTL4, SYVN1, SZRD1, SZT2, TAB1,
TAB2, TAB3, TAC1, TAC3, TACC1, TACC2, TACC3, TACO1, TACR2, TADA1, TADA2A, TADA2B, TADA3, TAF1, TAF10, TAF11, TAF12, TAF13, TAF15, TAF1A, TAF1A-AS1, TAF1B, TAF1C, TAF1D, TAF2,
TAF3, TAF4, TAF4B, TAF5, TAF5L, TAF6, TAF6L, TAF7, TAF8, TAF9, TAF9B, TAFA2, TAFA4, TAFA5, TAFAZZIN, TAGAP-AS1, TAGLN, TAGLN2, TAGLN3, TAL1, TALDO1, TAMALIN, TAMM41, TANC1, TANGO2,
TANGO6, TANK, TAOK1, TAOK2, TAOK3, TAP1, TAP2, TAPBP, TAPBPL, TAPT1, TAPT1-AS1, TARBP1, TARBP2, TARDBP, TARID, TARS1, TARS2, TARS3, TAS1R1, TAS1R3, TASOR, TASOR2, TASP1, TAT-AS1, TATDN1,
TATDN2, TATDN3, TAX1BP1, TAX1BP1-AS1, TAX1BP3, TBC1D1, TBC1D10A, TBC1D10B, TBC1D10C, TBC1D12, TBC1D13, TBC1D14, TBC1D15, TBC1D16, TBC1D17, TBC1D19, TBC1D2, TBC1D20, TBC1D22A, TBC1D22B, TBC1D23, TBC1D24, TBC1D25, TBC1D2B, TBC1D30,
TBC1D31, TBC1D32, TBC1D4, TBC1D5, TBC1D8, TBC1D8-AS1, TBC1D8B, TBC1D9, TBC1D9B, TBCA, TBCB, TBCC, TBCCD1, TBCD, TBCEL, TBCK, TBK1, TBKBP1, TBL1X, TBL1XR1, TBL1Y, TBL2, TBL3, TBP, TBPL1,
TBX1, TBX18, TBX19, TBX2, TBX20, TBX3, TBX6, TBXA2R, TBXAS1, TC2N, TCAF1, TCAIM, TCAM1P, TCEA1, TCEA2, TCEAL1, TCEAL3, TCEAL4, TCEAL8, TCEANC, TCEANC2, TCERG1, TCERG1L, TCF12, TCF15,
TCF19, TCF20, TCF24, TCF25, TCF3, TCF4, TCF7, TCF7L1, TCF7L2, TCFL5, TCHP, TCIM, TCIRG1, TCN2, TCOF1, TCP1, TCP10L, TCP11L1, TCP11L2, TCTA, TCTN1, TCTN2, TCTN3, TDG, TDH,
TDH-AS1, TDP1, TDP2, TDRD10, TDRD15, TDRD3, TDRD5, TDRD7, TDRD9, TDRKH, TDRKH-AS1, TDRP, TEAD1, TEAD2, TEAD3, TEAD4, TEC, TECPR1, TECPR2, TECR, TEDC1, TEDC2, TEDC2-AS1, TEF, TEFM,
TEK, TELO2, Telomerase-vert, TEN1, TEN1-CDK3, TENM2, TENM3, TENM4, TENT2, TENT4A, TENT4B, TENT5A, TENT5B, TENT5C, TENT5C-DT, TENT5D, TEP1, TEPSIN, TERC, TERF1, TERF2, TERT, TES, TESC, TESK1,
TESK2, TESMIN, TESPA1, TET1, TET2, TET3, TEX10, TEX14, TEX19, TEX2, TEX22, TEX261, TEX264, TEX30, TEX38, TEX56P, TEX9, TFAM, TFAP2A, TFAP2C, TFAP2E, TFAP4, TFB1M, TFB2M, TFCP2,
TFCP2L1, TFDP1, TFDP2, TFE3, TFEB, TFG, TFIP11, TFIP11-DT, TFPI, TFPI2, TFPT, TFR2, TFRC, TGDS, TGFA, TGFB1, TGFB1I1, TGFB2, TGFB3, TGFBI, TGFBR1, TGFBR2, TGFBR3, TGFBR3L, TGFBRAP1,
TGIF1, TGIF2, TGIF2-RAB5IF, TGM2, TGOLN2, TGS1, TH2LCRR, THADA, THAP1, THAP10, THAP11, THAP12, THAP2, THAP3, THAP3P1, THAP4, THAP5, THAP6, THAP7, THAP7-AS1, THAP8, THAP9, THAP9-AS1, THBS1, THBS2,
THBS3, THBS3-AS1, THBS4, THEM4, THEM6, THEMIS2, THG1L, THNSL1, THNSL2, THOC1, THOC2, THOC3, THOC5, THOC6, THOC7, THOP1, THPO, THRA, THRAP3, THRB, THSD4, THTPA, THUMPD1, THUMPD2, THUMPD3,
THUMPD3-AS1, THY1, THYN1, TIA1, TIAL1, TIAM1, TIAM1-AS1, TIAM2, TICAM1, TICAM2, TICRR, TIFA, TIGAR, TIGD1, TIGD2, TIGD3, TIGD4, TIGD5, TIGD6, TIGD7, TIMCC, TIMELESS, TIMM10, TIMM10B, TIMM13,
TIMM17A, TIMM17B, TIMM21, TIMM22, TIMM23, TIMM23B, TIMM29, TIMM44, TIMM50, TIMM8A, TIMM8B, TIMM9, TIMMDC1, TIMP1, TIMP2, TIMP3, TINCR, TINF2, TIPARP, TIPE1, TIPE2, TIPIN, TIPRL, TIRAP, TJAP1,
TJP1, TJP2, TJP3, TK1, TK2, TKFC, TKT, TLCD1, TLCD2, TLCD3A, TLCD3B, TLCD4, TLCD4-RWDD3, TLDC2, TLE1, TLE1-DT, TLE2, TLE3, TLE4, TLE5, TLE6, TLK1, TLK2, TLL1, TLL2,
TLN1, TLN2, TLNRD1, TLR1, TLR5, TLR6, TLX1, TLX1NB, TLX3, TM2D1, TM2D2, TM2D3, TM4SF19-AS1, TM6SF1, TM6SF2, TM7SF2, TM7SF3, TM9SF1, TM9SF2, TM9SF3, TM9SF4, TMA16, TMA7, TMBIM1, TMBIM4,
TMBIM6, TMC1, TMC4, TMC5, TMC5-AS1, TMC6, TMC7, TMC8, TMCC1, TMCC1-DT, TMCC2, TMCC3, TMCO1, TMCO4, TMCO6, TMED1, TMED10, TMED2, TMED3, TMED4, TMED5, TMED7, TMED7-TICAM2, TMED8, TMED9,
TMEFF1, TMEFF2, TMEM100, TMEM101, TMEM102, TMEM105, TMEM106A, TMEM106B, TMEM106C, TMEM107, TMEM108, TMEM109, TMEM109-DT, TMEM11, TMEM11-DT, TMEM116, TMEM117, TMEM120A, TMEM120B, TMEM121, TMEM121B, TMEM123, TMEM123-DT, TMEM125, TMEM126A,
TMEM126B, TMEM127, TMEM128, TMEM129, TMEM130, TMEM131, TMEM131L, TMEM132A, TMEM132B, TMEM132D, TMEM132D-AS1, TMEM134, TMEM135, TMEM138, TMEM140, TMEM141, TMEM143, TMEM144, TMEM145, TMEM147, TMEM147-AS1, TMEM14A, TMEM14B, TMEM14B-DT, TMEM14C,
TMEM150A, TMEM150B, TMEM156, TMEM158, TMEM160, TMEM161A, TMEM161B, TMEM161B-DT, TMEM164, TMEM165, TMEM167A, TMEM167B, TMEM167B-DT, TMEM168, TMEM169, TMEM17, TMEM170A, TMEM170B, TMEM171, TMEM175, TMEM177, TMEM178A, TMEM178B, TMEM179, TMEM179B,
TMEM18, TMEM18-DT, TMEM182, TMEM183A, TMEM184A, TMEM184B, TMEM184C, TMEM185A, TMEM185B, TMEM186, TMEM187, TMEM191A, TMEM191C, TMEM192, TMEM196, TMEM198, TMEM198B, TMEM200A, TMEM200B, TMEM201, TMEM203, TMEM205, TMEM208, TMEM209, TMEM214,
TMEM216, TMEM217, TMEM218, TMEM219, TMEM220, TMEM220-AS1, TMEM221, TMEM222, TMEM223, TMEM229B, TMEM230, TMEM231, TMEM232, TMEM233, TMEM234, TMEM235, TMEM237, TMEM238, TMEM238L, TMEM240, TMEM242, TMEM243, TMEM245, TMEM248, TMEM25,
TMEM250, TMEM253, TMEM254, TMEM255B, TMEM256, TMEM258, TMEM259, TMEM26, TMEM260, TMEM263, TMEM263-DT, TMEM267, TMEM268, TMEM272, TMEM273, TMEM30A-DT, TMEM33, TMEM35B, TMEM37, TMEM38A, TMEM38B, TMEM39A, TMEM39B, TMEM41A, TMEM41B,
TMEM42, TMEM43, TMEM44, TMEM45A, TMEM45B, TMEM47, TMEM50A, TMEM50B, TMEM51, TMEM51-AS1, TMEM52, TMEM53, TMEM54, TMEM59, TMEM60, TMEM61, TMEM62, TMEM63A, TMEM63B, TMEM63C, TMEM64, TMEM65, TMEM67, TMEM68, TMEM69,
TMEM70, TMEM72-AS1, TMEM74, TMEM74B, TMEM79, TMEM80, TMEM86A, TMEM87A, TMEM87B, TMEM8B, TMEM9, TMEM91, TMEM92, TMEM94, TMEM97, TMEM98, TMEM9B, TMF1, TMLHE, TMOD1, TMOD2, TMPO, TMPO-AS1, TMPOP2, TMPPE,
TMPRSS12, TMPRSS3, TMPRSS4, TMSB10, TMSB15B, TMSB4X, TMSB4XP4, TMT1A, TMTC1, TMTC2, TMTC3, TMTC4, TMUB1, TMUB2, TMX1, TMX2, TMX2-CTNND1, TMX3, TMX4, TNC, TNFAIP1, TNFAIP2, TNFAIP3, TNFAIP8, TNFRSF10A,
TNFRSF10A-DT, TNFRSF10B, TNFRSF10B-AS1, TNFRSF10C, TNFRSF10D, TNFRSF11A, TNFRSF11B, TNFRSF12A, TNFRSF13C, TNFRSF14, TNFRSF17, TNFRSF19, TNFRSF1A, TNFRSF1B, TNFRSF21, TNFRSF8, TNFSF10, TNFSF12, TNFSF12-TNFSF13, TNFSF13, TNFSF13B, TNFSF9, TNIK, TNIP1, TNIP2,
TNK1, TNK2, TNKS, TNKS2, TNKS2-DT, TNN, TNNC2, TNNI3, TNNT1, TNNT2, TNPO1, TNPO2, TNPO3, TNRC18, TNRC6A, TNRC6B, TNRC6C, TNS1, TNS2, TNS2-AS1, TNS3, TNXB, TOB1, TOB1-AS1, TOB2,
TOE1, TOGARAM1, TOLLIP, TOLLIP-DT, TOM1, TOM1L1, TOMM20, TOMM20L, TOMM22, TOMM34, TOMM40, TOMM40L, TOMM5, TOMM6, TOMM6P1, TOMM7, TOMM70, TONSL, TOP1, TOP1MT, TOP2A, TOP2B, TOP3A, TOP3B, TOP6BL,
TOPBP1, TOPORS, TOR1A, TOR1AIP1, TOR1AIP2, TOR1B, TOR2A, TOR3A, TOR4A, TOX, TOX-DT, TOX2, TOX4, TP53, TP53BP1, TP53BP2, TP53I11, TP53I13, TP53I3, TP53INP1, TP53INP2, TP53RK, TP53TG1, TP53TG5, TP73,
TPBG, TPBGL, TPCN1, TPCN2, TPD52, TPD52L1, TPD52L2, TPGS1, TPGS2, TPH2, TPI1, TPI1P2, TPK1, TPM1, TPM2, TPM3, TPM3P9, TPM4, TPMT, TPP1, TPP2, TPPP, TPPP3, TPR, TPRA1,
TPRG1L, TPRG1LP1, TPRKB, TPRN, TPST1, TPST2, TPT1, TPTE2-AS1, TPTEP1, TPX2, TRA2A, TRA2B, TRABD, TRABD-AS1, TRABD2B, TRAC, TRADD, TRAF1, TRAF2, TRAF3, TRAF3IP2, TRAF3IP2-AS1, TRAF4, TRAF5, TRAF6,
TRAF7, TRAFD1, TRAIP, TRAJ4, TRAJ9, TRAK1, TRAK2, TRAM1, TRAM1L1, TRAM2, TRAM2-AS1, TRANK1, TRAP1, TRAPPC1, TRAPPC10, TRAPPC11, TRAPPC12, TRAPPC13, TRAPPC14, TRAPPC2, TRAPPC2B, TRAPPC2L, TRAPPC3, TRAPPC4, TRAPPC5,
TRAPPC6A, TRAPPC6B, TRAPPC8, TRAPPC9, TRAV10, TRBJ2-1, TRBJ2-2, TRBJ2-2P, TRBJ2-3, TRBJ2-4, TRBJ2-5, TRBJ2-6, TRBJ2-7, TRBV20-1, TRBV7-6, TRCR1, TRDMT1, TRERF1, TREX1, TREX2, TRG-AS1, TRGV7, TRIAP1, TRIB1, TRIB2,
TRIB3, TRIM11, TRIM13, TRIM14, TRIM16, TRIM16L, TRIM2, TRIM21, TRIM23, TRIM24, TRIM25, TRIM26, TRIM27, TRIM28, TRIM3, TRIM32, TRIM33, TRIM34, TRIM35, TRIM36, TRIM37, TRIM38, TRIM39, TRIM4, TRIM41,
TRIM44, TRIM45, TRIM46, TRIM47, TRIM5, TRIM52, TRIM56, TRIM58, TRIM59, TRIM59-IFT80, TRIM6, TRIM6-TRIM34, TRIM62, TRIM65, TRIM68, TRIM69, TRIM7, TRIM8, TRIM9, TRIO, TRIOBP, TRIP10, TRIP11, TRIP12, TRIP13,
TRIP4, TRIP6, TRIQK, TRIR, TRIT1, TRMO, TRMT1, TRMT10A, TRMT10B, TRMT10C, TRMT11, TRMT112, TRMT13, TRMT1L, TRMT2A, TRMT2B, TRMT44, TRMT5, TRMT6, TRMT61A, TRMT61B, TRMT9B, TRMU, TRNAU1AP, TRNP1,
TRNT1, TRO, TROAP, TRPC1, TRPC3, TRPC4, TRPC4AP, TRPM2, TRPM3, TRPM4, TRPM6, TRPM7, TRPS1, TRPT1, TRPV3, TRPV4, TRRAP, TRUB1, TRUB2, TSACC, TSC1, TSC2, TSC22D1, TSC22D1-AS1, TSC22D2,
TSC22D3, TSC22D4, TSEN15, TSEN2, TSEN34, TSEN54, TSFM, TSG101, TSGA10, TSHZ1, TSHZ2, TSHZ3, TSKU, TSKU-AS1, TSLIG1, TSLIG2, TSLIG3B, TSLIG3C, TSN, TSNARE1, TSNAX, TSNAX-DISC1, TSNAX-DT, TSNAXIP1, TSPAN10,
TSPAN11, TSPAN12, TSPAN13, TSPAN14, TSPAN15, TSPAN17, TSPAN18, TSPAN19, TSPAN2, TSPAN3, TSPAN31, TSPAN32, TSPAN33, TSPAN4, TSPAN5, TSPAN6, TSPAN7, TSPAN9, TSPO, TSPOAP1-AS1, TSPY26P, TSPYL1, TSPYL2, TSPYL4, TSPYL5,
TSPYL6, TSR1, TSR2, TSR3, TSSC2, TSSC4, TSSK3, TSSK6, TST, TSTD1, TSTD2, TSTD3, TTBK1, TTBK2, TTC12, TTC12-DT, TTC13, TTC14, TTC14-DT, TTC16, TTC17, TTC19, TTC21A, TTC21B, TTC22,
TTC23, TTC23L, TTC23L-AS1, TTC27, TTC28, TTC28-AS1, TTC29, TTC3, TTC31, TTC32, TTC33, TTC36-AS1, TTC38, TTC39A, TTC39B, TTC39C, TTC4, TTC41P, TTC5, TTC6, TTC7A, TTC8, TTC9C, TTF1, TTF2,
TTI1, TTI2, TTK, TTL, TTLL1, TTLL11, TTLL12, TTLL13, TTLL3, TTLL4, TTLL5, TTLL6, TTLL7, TTLL9, TTN, TTPA, TTPAL, TTTY15, TTYH1, TTYH2, TTYH3, TUB, TUBA1A, TUBA1B, TUBA1C,
TUBA3FP, TUBA4A, TUBA4B, TUBAL3, TUBB, TUBB1, TUBB2A, TUBB2B, TUBB3, TUBB4A, TUBB4B, TUBB6, TUBD1, TUBE1, TUBG1, TUBG2, TUBGCP2, TUBGCP3, TUBGCP4, TUBGCP5, TUBGCP6, TUFM, TUFT1, TUG1, TULP2,
TULP3, TULP4, TUNAR, TUSC1, TUSC2, TUSC3, TUT1, TUT4, TUT7, TVP23A, TVP23B, TVP23C, TVP23C-CDRT4, TWF1, TWF2, TWF2-DT, TWIST1, TWIST2, TWNK, TWSG1, TWSG1-DT, TXLNA, TXLNG, TXLNGY, TXN,
TXN2, TXNDC11, TXNDC12, TXNDC15, TXNDC16, TXNDC17, TXNDC2, TXNDC5, TXNDC9, TXNIP, TXNL1, TXNL4A, TXNL4B, TXNRD1, TXNRD2, TXNRD3, TYK2, TYMP, TYMS, TYRO3, TYROBP, TYSND1, TYW1, TYW1B, TYW2,
TYW3, TYW5, TZMP1, U2AF1L4, U2AF2, U2SURP, U2SURP-AS1, U47924.2, U62317.1, U8, U91324.1, U95743.1, UACA, UAP1, UAP1L1, UBA1, UBA2, UBA3, UBA5, UBA52, UBA6, UBA6-DT, UBA7, UBAC1, UBAC2,
UBAC2-AS1, UBALD1, UBALD2, UBAP1, UBAP1L, UBAP2, UBAP2L, UBASH3A, UBASH3B, UBB, UBC, UBE2A, UBE2B, UBE2C, UBE2D1, UBE2D2, UBE2D3, UBE2D4, UBE2E1, UBE2E2, UBE2E2-DT, UBE2E3, UBE2F, UBE2F-SCLY, UBE2G1,
UBE2G2, UBE2H, UBE2I, UBE2I-AS1, UBE2J1, UBE2J2, UBE2K, UBE2L5, UBE2L6, UBE2M, UBE2N, UBE2O, UBE2Q1, UBE2Q2, UBE2Q2P1, UBE2Q2P11, UBE2Q2P13, UBE2Q2P7, UBE2R2, UBE2S, UBE2T, UBE2V1, UBE2V2, UBE2W, UBE2Z,
UBE3A, UBE3B, UBE3C, UBE3D, UBE4A, UBE4B, UBFD1, UBIAD1, UBL4A, UBL5, UBL7, UBL7-DT, UBLCP1, UBN1, UBN2, UBOX5, UBP1, UBQLN1, UBQLN1-AS1, UBQLN2, UBQLN4, UBR1, UBR2, UBR3, UBR4,
UBR5, UBR7, UBTD1, UBTD2, UBTF, UBXN1, UBXN10, UBXN10-AS1, UBXN11, UBXN2A, UBXN2B, UBXN4, UBXN6, UBXN7, UBXN7-AS1, UBXN8, UCHL1, UCHL1-DT, UCHL3, UCHL5, UCK1, UCK2, UCKL1, UCP1, UCP2,
UEVLD, UFC1, UFD1, UFD1-AS1, UFL1, UFM1, UFSP1, UFSP2, UGCG, UGDH, UGDH-AS1, UGGT1, UGGT2, UGP2, UGT3A1, UGT3A2, UGT8, UHMK1, UHRF1, UHRF2, UIMC1, ULBP1, ULBP2, ULBP3, ULK1,
ULK2, ULK3, ULK4, UMAD1, UMPS, UNC119, UNC119B, UNC13A, UNC13B, UNC13D, UNC45A, UNC50, UNC5A, UNC5B, UNC5D, UNC79, UNC80, UNC93B1, UNG, UNK, UNKL, UNKL-AS1, UPF1, UPF2, UPF3A,
UPF3B, UPP1, UPP2, UPRT, UQCC1, UQCC2, UQCC3, UQCC4, UQCC5, UQCC6, UQCR10, UQCR11, UQCRB, UQCRB-AS1, UQCRC1, UQCRC2, UQCRFS1, UQCRFS1-DT, UQCRH, UQCRQ, URAHP, URB1, URB2, URGCP, URGCP-MRPS24,
URI1, URM1, UROD, UROS, USB1, USE1, USF1, USF2, USF3, USH1C, USH1G, USHBP1, USO1, USP1, USP10, USP11, USP12, USP13, USP14, USP15, USP16, USP18, USP19, USP2, USP2-AS1,
USP20, USP21, USP22, USP24, USP25, USP27X, USP27X-DT, USP28, USP3, USP3-AS1, USP30, USP31, USP32, USP33, USP34, USP34-DT, USP35, USP36, USP37, USP38, USP38-DT, USP39, USP4, USP40, USP41P,
USP42, USP43, USP44, USP45, USP46, USP46-DT, USP47, USP48, USP49, USP5, USP51, USP53, USP54, USP6NL, USP6NL-AS1, USP7, USP8, USP9X, USPL1, UST, UTP11, UTP14A, UTP15, UTP18, UTP20,
UTP23, UTP25, UTP3, UTP4, UTP6, UTRN, UTS2B, UTY, UVRAG, UVSSA, UXS1, UXT, VAC14, VAMP1, VAMP2, VAMP3, VAMP4, VAMP7, VAMP8, VANGL1, VANGL2, VAPA, VAPB, VARS1, VARS2,
VASH1, VASH2, VASN, VASP, VAT1, Vault-3, VAV1, VAV2, VAX2, VBP1, VCF1, VCF2, VCL, VCP, VCPIP1, VCPKMT, VDAC1, VDAC2, VDAC2P4, VDAC3, VDR, VEGFA, VEGFB, VEPH1, VEZF1,
VEZT, VGLL4, VHL, VILL, VIM, VIM-AS1, VIPAS39, VIPR1, VIPR2, VIRMA, VIRMA-DT, VKORC1, VKORC1L1, VLDLR, VLDLR-AS1, VMA12, VMA21, VMA22, VMAC, VMP1, VOPP1, VPS11, VPS13A-AS1, VPS13B, VPS13B-DT,
VPS13C, VPS13D, VPS16, VPS18, VPS25, VPS26A, VPS26B, VPS26C, VPS28, VPS29, VPS33A, VPS33B, VPS33B-DT, VPS35, VPS35L, VPS36, VPS37A, VPS37C, VPS37D, VPS39, VPS41, VPS45, VPS4A, VPS4B, VPS50,
VPS51, VPS52, VPS53, VPS54, VPS72, VPS8, VPS9D1, VPS9D1-AS1, VRK1, VRK2, VRK3, VRTN, VSIG10, VSIG10L, VSIR, VSNL1, VSTM2A, VSTM2L, VSTM4, VTA1, VTI1A, VTI1B, VTN, VTRNA1-1, VTRNA1-2,
VTRNA1-3, VTRNA2-1, VWA1, VWA5A, VWA5B1, VWA7, VWA8, VWA8-AS1, VWCE, VWDE, WAC, WAPL, WAPL-DT, WARS1, WARS2, WARS2-AS1, WAS, WASF1, WASF2, WASF3, WASH3P, WASHC2A, WASHC2C, WASHC2FP, WASHC3,
WASHC4, WASHC5, WASL, WASL-DT, WBP1, WBP11, WBP2, WBP2NL, WBP4, WDCP, WDFY2, WDFY3, WDFY3-AS2, WDHD1, WDPCP, WDR1, WDR11, WDR11-DT, WDR12, WDR13, WDR17, WDR18, WDR19, WDR20, WDR24,
WDR25, WDR26, WDR27, WDR3, WDR31, WDR33, WDR35, WDR35-DT, WDR36, WDR37, WDR38, WDR4, WDR41, WDR43, WDR44, WDR45, WDR45B, WDR46, WDR47, WDR48, WDR5, WDR53, WDR54, WDR55, WDR59,
WDR5B, WDR5B-DT, WDR6, WDR62, WDR64, WDR7, WDR70, WDR73, WDR74, WDR75, WDR76, WDR77, WDR81, WDR82, WDR83, WDR83OS, WDR86, WDR86-AS1, WDR87, WDR89, WDR90, WDR91, WDR93, WDSUB1, WDTC1,
WEE1, WEE2-AS1, WFDC1, WFDC2, WFDC3, WFS1, WHAMM, WHR1, WHRN, WHSC1L2P, WIPF1, WIPF2, WIPF3, WIPI1, WIPI2, WIZ, WLS, WNK1, WNK2, WNK3, WNK4, WNT10A, WNT10B, WNT11, WNT16,
WNT2B, WNT3, WNT4, WNT5A-AS1, WNT5B, WNT9A, WNT9B, WRAP53, WRAP73, WRN, WRNIP1, WSB1, WSB2, WSCD1, WSCD2, WT1, WT1-AS, WTAP, WTAPP1, WTIP, WWC1, WWC2, WWC2-AS1, WWC2-AS2, WWC3,
WWOX, WWP1, WWP1-AS1, WWP2, WWTR1, WWTR1-AS1, XAB2, XAF1, XBP1, XIAP, XIST, XK, XKR4, XKR4-AS1, XKR5, XKR6, XKR9, XKRX, XNDC1N, XPA, XPC, XPNPEP1, XPNPEP3, XPO1, XPO4,
XPO5, XPO6, XPO7, XPOT, XPOTP1, XPR1, XRCC1, XRCC2, XRCC3, XRCC4, XRCC5, XRCC6, XRN1, XRN2, XRRA1, XTBD1, XXYLT1, XYLB, XYLT1, XYLT2, YAE1, YAE1-DT, YAF2, YAP1, YAP1-DT,
YARS1, YARS2, YBEY, YBX1, YBX2, YBX3, YDJC, YEATS2, YEATS4, YES1, YIF1A, YIF1B, YIPF1, YIPF2, YIPF3, YIPF4, YIPF5, YIPF6, YIPF7, YJU2, YJU2B, YKT6, YLPM1, YME1L1, YOD1,
YPEL1, YPEL2, YPEL3, YPEL3-DT, YPEL5, YRDC, YTHDC1, YTHDC2, YTHDF1, YTHDF2, YTHDF3, YWHAB, YWHAE, YWHAG, YWHAH, YWHAQ, YWHAZ, YY1, YY1AP1, Y_RNA, Z82185.1, Z82244.2, Z93241.1, Z93930.2, Z94721.1,
Z95114.4, Z98752.4, Z98884.1, Z99572.1, Z99758.1, Z99774.1, Z99943.1, ZACN, ZAR1, ZAR1L, ZBBX, ZBED1, ZBED11, ZBED3, ZBED3-AS1, ZBED4, ZBED5, ZBED5-AS1, ZBED6, ZBED8, ZBED8L, ZBTB1, ZBTB10, ZBTB11, ZBTB11-AS1,
ZBTB12, ZBTB14, ZBTB16, ZBTB17, ZBTB18, ZBTB2, ZBTB20, ZBTB21, ZBTB22, ZBTB24, ZBTB25, ZBTB26, ZBTB3, ZBTB34, ZBTB35, ZBTB37, ZBTB38, ZBTB39, ZBTB4, ZBTB40, ZBTB41, ZBTB42, ZBTB43, ZBTB44, ZBTB44-DT,
ZBTB45, ZBTB46, ZBTB47, ZBTB48, ZBTB49, ZBTB5, ZBTB6, ZBTB7A, ZBTB7B, ZBTB7C, ZBTB8A, ZBTB8B, ZBTB9, ZC2HC1A, ZC2HC1C, ZC3H10, ZC3H11A, ZC3H12A, ZC3H12C, ZC3H12D, ZC3H13, ZC3H14, ZC3H15, ZC3H18, ZC3H3,
ZC3H4, ZC3H6, ZC3H7A, ZC3H7B, ZC3H8, ZC3HAV1, ZC3HAV1L, ZC3HC1, ZC4H2, ZCCHC10, ZCCHC14, ZCCHC17, ZCCHC18, ZCCHC2, ZCCHC24, ZCCHC4, ZCCHC7, ZCCHC8, ZCCHC9, ZCRB1, ZCWPW1, ZCWPW2, ZDBF2, ZDHHC1, ZDHHC12,
ZDHHC13, ZDHHC14, ZDHHC15, ZDHHC16, ZDHHC17, ZDHHC18, ZDHHC2, ZDHHC20, ZDHHC21, ZDHHC22, ZDHHC23, ZDHHC24, ZDHHC3, ZDHHC4, ZDHHC5, ZDHHC6, ZDHHC7, ZDHHC8, ZDHHC8BP, ZDHHC9, ZEB1, ZEB1-AS1, ZEB2, ZEB2-AS1, ZEB2P1,
ZER1, ZFAND1, ZFAND2A, ZFAND2A-DT, ZFAND2B, ZFAND3, ZFAND3-DT, ZFAND4, ZFAND5, ZFAND6, ZFAS1, ZFAT, ZFC3H1, ZFHX2, ZFHX3-AS1, ZFP1, ZFP14, ZFP2, ZFP28, ZFP28-DT, ZFP3-DT, ZFP30, ZFP36, ZFP36L1, ZFP36L2,
ZFP37, ZFP41, ZFP42, ZFP62, ZFP64, ZFP69, ZFP69B, ZFP82, ZFP90, ZFP91, ZFPL1, ZFPM1, ZFPM2, ZFR, ZFR2, ZFTA, ZFTRAF1, ZFX, ZFX-AS1, ZFY, ZFYVE1, ZFYVE16, ZFYVE19, ZFYVE21, ZFYVE26,
ZFYVE27, ZFYVE28, ZFYVE9, ZGPAT, ZGRF1, ZHX1, ZHX1-C8orf76, ZHX3, ZIC1, ZIC2, ZIC3, ZIC4, ZIK1, ZKSCAN1, ZKSCAN2, ZKSCAN2-DT, ZKSCAN3, ZKSCAN4, ZKSCAN5, ZKSCAN7, ZKSCAN8, ZMAT1, ZMAT2, ZMAT3, ZMAT4,
ZMAT5, ZMIZ1, ZMIZ1-AS1, ZMIZ2, ZMPSTE24, ZMYM1, ZMYM2, ZMYM3, ZMYM4, ZMYM5, ZMYM6, ZMYND11, ZMYND12, ZMYND15, ZMYND19, ZMYND8, ZNF10, ZNF100, ZNF101, ZNF106, ZNF107, ZNF112, ZNF114, ZNF12, ZNF121,
ZNF132, ZNF133, ZNF135, ZNF136, ZNF138, ZNF14, ZNF140, ZNF141, ZNF142, ZNF143, ZNF143-AS1, ZNF146, ZNF148, ZNF155, ZNF16, ZNF160, ZNF165, ZNF169, ZNF17, ZNF174, ZNF175, ZNF177, ZNF18, ZNF180, ZNF181,
ZNF182, ZNF184, ZNF185, ZNF189, ZNF19, ZNF195, ZNF2, ZNF20, ZNF200, ZNF202, ZNF205, ZNF207, ZNF211, ZNF212, ZNF213, ZNF213-AS1, ZNF214, ZNF215, ZNF217, ZNF219, ZNF22-AS1, ZNF221, ZNF222, ZNF223, ZNF224,
ZNF225, ZNF225-AS1, ZNF226, ZNF227, ZNF229, ZNF23, ZNF230, ZNF230-DT, ZNF232, ZNF232-AS1, ZNF233, ZNF234, ZNF235, ZNF236, ZNF236-DT, ZNF24, ZNF248, ZNF25-DT, ZNF250, ZNF251, ZNF252P, ZNF252P-AS1, ZNF253, ZNF254, ZNF256,
ZNF257, ZNF26, ZNF260, ZNF263, ZNF264, ZNF266, ZNF267, ZNF268, ZNF271P, ZNF273, ZNF274, ZNF276, ZNF277, ZNF28, ZNF280A, ZNF280B, ZNF280C, ZNF280D, ZNF281, ZNF282, ZNF283, ZNF284, ZNF285, ZNF286A, ZNF286B,
ZNF287, ZNF292, ZNF295-AS1, ZNF3, ZNF30, ZNF300, ZNF300P1, ZNF302, ZNF304, ZNF311, ZNF316, ZNF317, ZNF318, ZNF319, ZNF32, ZNF320, ZNF321P, ZNF322, ZNF324, ZNF324B, ZNF326, ZNF329, ZNF331, ZNF333, ZNF334,
ZNF335, ZNF337, ZNF337-AS1, ZNF33A, ZNF33B, ZNF34, ZNF341, ZNF341-AS1, ZNF343, ZNF345, ZNF346, ZNF347, ZNF35, ZNF350, ZNF354A, ZNF354B, ZNF354C, ZNF358, ZNF362, ZNF365, ZNF367, ZNF37A, ZNF37BP, ZNF382, ZNF383,
ZNF384, ZNF385A, ZNF385B, ZNF385D, ZNF391, ZNF394, ZNF395, ZNF396, ZNF397, ZNF398, ZNF407, ZNF407-AS1, ZNF408, ZNF41, ZNF410, ZNF414, ZNF415, ZNF417, ZNF418, ZNF419, ZNF420, ZNF425, ZNF426, ZNF426-DT, ZNF428,
ZNF429, ZNF43, ZNF430, ZNF431, ZNF432, ZNF433, ZNF433-AS1, ZNF436, ZNF436-AS1, ZNF438, ZNF44, ZNF440, ZNF441, ZNF442, ZNF443, ZNF444, ZNF445, ZNF446, ZNF449, ZNF45, ZNF451, ZNF454, ZNF460, ZNF460-AS1, ZNF461,
ZNF467, ZNF468, ZNF470, ZNF470-DT, ZNF471, ZNF473, ZNF473-AS1, ZNF48, ZNF480, ZNF483, ZNF484, ZNF485, ZNF486, ZNF487, ZNF488, ZNF490, ZNF491, ZNF492, ZNF493, ZNF496, ZNF497, ZNF500, ZNF501, ZNF502, ZNF503-AS1,
ZNF506, ZNF507, ZNF510, ZNF511, ZNF511-PRAP1, ZNF512, ZNF512B, ZNF513, ZNF514, ZNF516, ZNF516-AS1, ZNF516-DT, ZNF517, ZNF518A, ZNF518B, ZNF519, ZNF521, ZNF524, ZNF525, ZNF526, ZNF527, ZNF528, ZNF528-AS1, ZNF529, ZNF529-AS1,
ZNF530, ZNF532, ZNF534, ZNF540, ZNF542P, ZNF543, ZNF544, ZNF546, ZNF547, ZNF548, ZNF549, ZNF550, ZNF551, ZNF552, ZNF554, ZNF555, ZNF556, ZNF557, ZNF558, ZNF559, ZNF559-ZNF177, ZNF560, ZNF561, ZNF561-AS1, ZNF562,
ZNF563, ZNF564, ZNF565, ZNF566, ZNF566-AS1, ZNF567, ZNF568, ZNF569, ZNF56P, ZNF57, ZNF570, ZNF571, ZNF571-AS1, ZNF573, ZNF574, ZNF575, ZNF576, ZNF577, ZNF578, ZNF579, ZNF580, ZNF581, ZNF582, ZNF582-DT, ZNF583,
ZNF584, ZNF585A, ZNF585B, ZNF586, ZNF587, ZNF587B, ZNF589, ZNF592, ZNF593, ZNF594, ZNF594-DT, ZNF595, ZNF596, ZNF597, ZNF598, ZNF599, ZNF600, ZNF605, ZNF606, ZNF606-AS1, ZNF607, ZNF608, ZNF609, ZNF610, ZNF611,
ZNF613, ZNF614, ZNF615, ZNF616, ZNF618, ZNF619, ZNF620, ZNF621, ZNF622, ZNF623, ZNF625, ZNF626, ZNF627, ZNF628, ZNF629, ZNF630, ZNF638, ZNF639, ZNF641, ZNF644, ZNF646, ZNF649, ZNF649-AS1, ZNF652, ZNF652-AS1,
ZNF653, ZNF654, ZNF655, ZNF658, ZNF66, ZNF660, ZNF662, ZNF664, ZNF665, ZNF667, ZNF667-AS1, ZNF668, ZNF669, ZNF670, ZNF670-ZNF695, ZNF671, ZNF672, ZNF674, ZNF674-AS1, ZNF675, ZNF677, ZNF678, ZNF679, ZNF680, ZNF681,
ZNF682, ZNF684, ZNF687, ZNF687-AS1, ZNF688, ZNF689, ZNF69, ZNF691, ZNF691-DT, ZNF692, ZNF692-DT, ZNF695, ZNF696, ZNF697, ZNF699, ZNF7, ZNF70, ZNF700, ZNF701, ZNF702P, ZNF703, ZNF704, ZNF706, ZNF708, ZNF71,
ZNF710, ZNF711, ZNF713, ZNF714, ZNF717, ZNF718, ZNF721, ZNF724, ZNF726, ZNF730, ZNF732, ZNF736, ZNF737, ZNF738, ZNF74, ZNF740, ZNF746, ZNF747, ZNF747-DT, ZNF749, ZNF75A, ZNF75D, ZNF76, ZNF761, ZNF763,
ZNF764, ZNF765, ZNF766, ZNF767P, ZNF768, ZNF77, ZNF770, ZNF771, ZNF772, ZNF773, ZNF774, ZNF775, ZNF776, ZNF778, ZNF778-DT, ZNF780A, ZNF780B, ZNF781, ZNF782, ZNF783, ZNF784, ZNF785, ZNF786, ZNF787, ZNF789,
ZNF79, ZNF790, ZNF790-AS1, ZNF791, ZNF792, ZNF793, ZNF793-AS1, ZNF799, ZNF8, ZNF8-DT, ZNF8-ERVK3-1, ZNF800, ZNF804B, ZNF805, ZNF808, ZNF81, ZNF813, ZNF814, ZNF816, ZNF816-ZNF321P, ZNF818P, ZNF821, ZNF823, ZNF826P, ZNF827,
ZNF829, ZNF83, ZNF830, ZNF833P, ZNF836, ZNF837, ZNF839, ZNF84, ZNF84-DT, ZNF841, ZNF843, ZNF844, ZNF845, ZNF85, ZNF850, ZNF850-DT, ZNF852, ZNF853, ZNF860, ZNF862, ZNF865, ZNF875, ZNF878, ZNF879, ZNF880,
ZNF890P, ZNF891, ZNF892, ZNF90, ZNF91, ZNF92, ZNF93, ZNFX1, ZNG1B, ZNG1E, ZNHIT1, ZNHIT3, ZNHIT6, ZNRD2, ZNRF1, ZNRF2, ZNRF3, ZNRF3-AS1, ZP3, ZPBP, ZPLD2P, ZPR1, ZRANB2, ZRANB2-DT, ZRANB3,
ZRSR2, ZSCAN1, ZSCAN10, ZSCAN12, ZSCAN16, ZSCAN16-AS1, ZSCAN18, ZSCAN2, ZSCAN20, ZSCAN21, ZSCAN22, ZSCAN23, ZSCAN25, ZSCAN26, ZSCAN29, ZSCAN30, ZSCAN31, ZSCAN32, ZSCAN5A, ZSCAN5A-AS1, ZSCAN9, ZSWIM1, ZSWIM2, ZSWIM3, ZSWIM4,
ZSWIM5, ZSWIM6, ZSWIM7, ZSWIM8, ZSWIM9, ZW10, ZWILCH, ZWINT, ZXDC, ZYG11A, ZYG11B, ZYX, ZZEF1, ZZZ3

Factor: PHF8 (PHD finger protein 8)
